GO term: histamine secretion
Species: Homo sapiens
Database: Gene Ontology annotations
Description: The regulated release of histamine by a cell or tissue. It is formed by decarboxylation of histidine and it acts through receptors in smooth muscle and in secretory systems.
Identifier: GO:0001821
Parent terms: is a secretion; is a histamine transport
Child terms with annotated genes: histamine secretion involved in inflammatory response (4)
Aspect: biological process
Evidence codes: IEA electronic annotation

Genes annotated directly (2):
- CSF2 (colony stimulating factor 2): involved in, IEA
- EDN1 (endothelin 1): involved in, IEA

Further genes annotated to more specific terms (4):
- BTK (Bruton tyrosine kinase)
- LYN (LYN proto-oncogene, Src family tyrosine kinase)
- SLC18A2 (solute carrier family 18 member A2)
- SNAP23 (synaptosome associated protein 23)
